Organism: Homo sapiens
Source: ChEA3 tissue library, ovary
Content: genes co-expressed with the factor in samples of this tissue

Co-expressed genes (300):
SMC1B ENPP7P2 TYR OR2B6 ADH7 OR1J2 AC006026.1 SYCP1 PRAMEF14 C12orf42 PSG10P PRAMEF34P STK31 EFCAB8 MYF5 RP4-801G22.3 RPS7P11 GML SERBP1P5 PNLIP GAD1 RP11-701P16.3 ARL17B TRBV29-1 SULT1C5P
OR2AG2 ABCC13 MTND4P21 DMRTC1B RP11-182N22.7 C20orf173 CCDC102B RALYL RSPH10B2 TEKT3 FKBP4P6 OR52A1 OR2S2 RP11-379B18.1 RPS3AP14 LLPAC-136A2.1 RP1-315G1.1 AC024082.3 OPALIN MTATP6P17 RP11-747H12.3 RP11-97F8.1 PLA2G12AP2 ELOCP3 SLC2A7
RPL34P27 RP11-266I3.8 RPL7L1P11 RBM22P7 GHC-1077H7.2 RPL19P1 RBM22P6 MTND1P3 DRAXINP1 RP11-521C20.1 ATP5MGP2 OSBPL9P4 MTCYBP24 MYO3B RP11-22C8.1 IGHVII-53-1 RP11-1100L3.4 RAPGEF6 RP11-478C6.1 RP11-443I9.1 CDH10 RP11-115P21.1 RPL7L1P12 RPL7P25 CTD-2501B8.5
MYO5BP2 OR8B9P CRYBA4 USP12PY SMAD1 SRSF10P1 RP11-819M15.1 CTC-458A3.1 RP13-75G22.1 RP11-388G3.1 CTD-2290C23.1 RP11-768G7.1 IL27 RP11-159H20.3 RP11-164H5.1 UBE2V1P9 RBMS2P1 NF1P4 MTND2P5 SLN CCT7P1 DMRTC1 AC006987.6 FUT1 GNRHR
SMARCE1P3 PLK4 OR7E4P FAM181B RP11-14I17.1 AC003045.1 DMP1 AC007279.2 SLC7A15P TBC1D28 RXRG SULT1E1 SDHAP1 AICDA FOXP2 OR2G3 NT5DC4 PJVK RP1-131F15.2 SIRAL2 PSMD10P2 RP11-570L14.1 UBE2F-SCLY RP11-449L13.2 LRRIQ4
INSL6 RSPH10B IP6K2 CIR1P1 CCNHP1 DQX1 AGGF1P8 SERPINA2 DPY19L2P4 GRID2 CCR4 MKRN9P RP11-362F19.2 KRT18P27 OSTCP2 LHX3 CTD-3092A11.3 DYDC1 CLEC1A CIP2A MYL7 RP1-309K20.6 CAMKV RP11-1021N1.1 ARRDC5
RP11-635N19.2 SRSF12 SPACA7 DRC11L TMC2 RPSAP33 USP26 TRIM51HP ENKUR SIX2 GTF2IP12 ABHD18 ADGRB3 WDR87 RP11-632K21.3 RP11-472B18.1 UNC119B NALCN DDX6P2 SENP1 HNRNPA1P29 HNRNPA1P6 OLAH ATCAY TRPV6
RP13-395E19.4 VDAC1P8 RADIL CHST8 SLC32A1 RPL21P135 PQBP1 RBBP8P1 MTND5P1 LINC02898 GPR4 CADM1 VANGL1 RP11-471G13.5 TUBB8P9 ZCWPW2 HEATR5B RP1-40G4P.1 ZNF536 ABCA13 NPHS1 TRIM73 KHDC1L AURKC AKR1C8
ARHGEF38 RP11-403D15.1 TMPRSS7 ZNF233 CARM1LP PRSS42P LYPD4 SEPTIN10P1 NLRP2B ATAT1 MS4A14 RPL7AP60 GPR156 CCR6 LSG1 ZNF781 AC002310.17 OLA1P2 ASMT CDK5R2 AF186192.5 SORCS1 OR4A42P CAGE1 ZNF750
TRPM1 TRGC2 CTC-559E9.12 DMD GABRB2 SPMIP5 NBPF14 SPEF1 ZCCHC7 KCNU1 ARIH2P1 AP000357.4 RP11-87C12.2 RXFP2 ZNF20 FAM133DP CTC-559E9.6 CCNB3 KCNN2 RPAP1 HSD3BP4 HMGCLL1 TNRC6B TDRD5 ARSF
EGF ITGA8 ENO4 HMGB1P8 IGHV3OR16-10 ELOCP33 PRMT8 CTD-2102P23.1 UCP3 KRT8P39 RP11-551L14.8 F2RL2 TTC21A MAGEB18 PRSS3P2 SYCE2 MALRD1 B3GAT1 GUSBP8 RPL34P1 LENG9 HMGA1P2 PRDM8 OR51V1 MPHOSPH9
SLITRK2 CD96 RP11-820K3.3 NXF3 ZNF418 GAPDHP47 POPDC2 HERC2P3 ZNF814 GCNT4 KHDRBS2 CEP126 AC068135.1 CORO2B PES1P2 ACOXL BPTF PRSS48 DOCK3 BARD1 RP11-424C20.2 MDS2 STOML1 USP17L19 RP11-128A6.3

Transcription factor: NFXL1 (nuclear transcription factor, X-box binding like 1)
